Organism: Bos taurus
Source: Gene Ontology annotations
Aspect: molecular function
Evidence codes: IBA biological aspect of ancestor; IEA electronic annotation

Genes annotated directly (4):
- CALY (calcyon neuron specific vesicular protein): enables, IEA
- CLTC: enables, IEA; IBA
- NSG1 (neuronal vesicle trafficking associated 1): enables, IEA
- NSG2 (neuronal vesicle trafficking associated 2): enables, IEA

GO term: clathrin light chain binding
Binding to a clathrin light chain.
Identifier: GO:0032051
Parent terms: is a clathrin binding
